Transcription factor: KLF12 (KLF transcription factor 12)
Species: Homo sapiens
Database: ChEA3 tissue library, liver
Content: genes co-expressed with the factor in samples of this tissue

Co-expressed genes (299):
MPDZ, RALGPS2, SLC2A2, PSD3, MAP3K2, PIK3R1, F13B, ABCA8, ABCA6, A1CF, IQGAP2, GYS2, SLC35D1, FNDC3A, DMGDH, DSG1, AQP9, VWA8, DBT, SLC38A4, FGD4, NUGGC, SORL1, ACADSB, LARP4,
ALDH6A1, RANBP3L, ITCH, ACOX1, C6, USF3, MYO1B, ENTPD5, EHHADH, SOX5, GRAMD1C, ADH6, NR3C2, RAPH1, FAM8A1, CREBL2, MMUT, XDH, LRP6, FERMT2, FMO4, ABCB11, NR5A2, DPYD, PBLD,
SLCO1B1, ALDH5A1, PANK1, KCND3, MTND4P20, SEPSECS, CLPX, SETD7, MASP1, NADK2, IYD, AR, SUCLG2, ACBD5, BLTP3B, CYP4V2, EPB41L4B, ATP11C, KLKB1, AASS, PAH, PUS10, ABCA9, VPS36, ADH1B,
MTHFD1, TBCEL, LPIN2, APOL6, ITPR2, LMBRD2, PDE3B, RORA, PCYOX1, RNF152, ASPA, PHLPP1, CYP2C9, SORBS2, NR1D2, HAO1, PLPP3, FMO3, SLC10A5, CBR4, BAAT, CPS1, TAPT1, WWP1, PI4K2B,
SRD5A1, MON2, TOMM70, CTSO, DHTKD1, AGMO, AOX1, NIPAL1, KMO, ARHGEF26, SLC25A13, FBXL3, GHR, SLC30A10, NNT, OTC, SLC1A2, SMAD4, ZFP1, NDST3, LRRK2, MAT1A, ZYG11B, KLHDC10, HSD17B13,
RUNDC3B, TRAPPC8, F9, STYX, EDNRB, SEC24B, ATOSA, ZNF385B, TUT7, SLC35A3, ADH1C, NECTIN3, ALDOB, AHR, PIK3R4, F8, N4BP2L1, CERT1, AADAC, FMO5, AFM, DCUN1D4, TENM1, PER3, XRN1,
SLC22A25, HLF, SLC30A1, NCOA2, AGL, FHIP2A, GC, MTMR10, ACAD11, BCKDHB, TMEM170B, BKGD, LPAL2, FOXO1, GNE, PPP4R3B, ZCCHC2, MBL2, SOCS6, SIK2, ECM2, SLC25A15, PON1, SRD5A2, ABAT,
CGNL1, CPB2, PAIP2B, CEPT1, NHLRC2, RBBP9, RPP14, UGP2, ACADM, HSDL2, COLEC10, F11, CP, SLC41A2, GPLD1, KLHL24, SLC6A1, RNF217, RBL2, LPA, GBA3, SORD, RP11-545J16.1, PLSCR4, CFL2,
PPM1A, RP4-682C21.2, APBA1, KCTD3, PGM1, SCP2, NAPEPLD, LDLRAD4, UTS2B, RALGAPA2, PIK3C2G, TMT1A, FOLH1B, CYP2C8, FBXL4, GOLGA6A, FAM47E, COBLL1, CYP7B1, TUBE1, CPEB3, LEPR, GBP7, MCC, AC005336.4,
DOP1A, NDRG2, ABCD3, ARHGAP42, BHMT, IPO8, CFAP57, BIVM, GATM, CYP39A1, KNG1, ST3GAL6, OXR1, HOOK1, HNMT, ENPEP, SLC35A5, SLC16A2, FOLH1, CYP4F3, KAT2B, CAT, UBR3, PPARA, B4GALNT2,
CEP70, HSD17B4, ADRA1A, GLYAT, MYO16, MTTP, ABCC9, FRRS1, BHMT2, CDC14B, ADH1A, SLC10A1, SLC31A1, RAPGEF4, NHLRC3, SLC23A2, DNAH6, PROX1, L3MBTL4, IMPA1, DPYS, CHN2, AKAP6, HMCN1, ELP2,
ACSM3, TLCD4, NR3C1, AKR1D1, SALL1, EPB41L5, PRRG4, PCNX1, LIN7A, TOM1L1, ZBTB41, GLYATL1, CDO1, C8B, PHLDB2, CRHBP, LONP2, PRKAG2, NDUFS1, CPED1, ACSM2A, SLC7A2, DMD, FAM149A
